Relations of Homo sapiens QPRT in curated interaction databases, through Pathway Commons

QPRT interacts with AARSD1 (BioGRID) [PMID 33961781]; ACTR6 (IntAct/BioGRID) [PMID 26186194, 28514442, 33961781]; ADAMTSL4 (IntAct/BioGRID) [PMID 32296183]; ADNP (IntAct/BioGRID) [PMID 26186194, 28514442, 33961781]; AHCY (IntAct) [PMID 28877994]; ALDH18A1 (BioGRID) [PMID 31536960]; ALDH2 (BioGRID) [PMID 31536960]; ANKHD1 (BioGRID) [PMID 33961781]; ANKRD17 (BioGRID) [PMID 33961781]; ARID1B (IntAct/BioGRID) [PMID 26186194, 28514442, 33961781]; BCKDHA (BioGRID) [PMID 31536960]; BCOR (IntAct/BioGRID) [PMID 26186194, 28514442, 33961781]; CCAR1 (BioGRID) [PMID 26186194]; CPSF7 (BioGRID) [PMID 33961781]; CRY1 (IntAct/BioGRID) [PMID 26186194, 28514442, 33961781]; CRY2 (IntAct/BioGRID) [PMID 26186194, 28514442, 33961781]; CTTN (IntAct) [PMID 28877994]; DMAP1 (BioGRID) [PMID 26186194]; EIF4G2 (IntAct/BioGRID) [PMID 26186194, 28514442, 33961781]; EIF4G3 (IntAct/BioGRID) [PMID 26186194, 28514442, 33961781]; ESR1 (BioGRID) [PMID 33731348]; FKBP10 (BioGRID) [PMID 31536960]; FZR1 (BioGRID) [PMID 33306668]; GATAD2B (IntAct/BioGRID) [PMID 28514442, 33961781]; GBX1 (BioGRID) [PMID 33961781].
QPRT interacts with GIT2 (BioGRID) [PMID 21988832]; GOPC (BioGRID) [PMID 33961781]; GRPEL1 (BioGRID) [PMID 31536960]; HDAC3 (BioGRID) [PMID 26186194]; IARS2 (BioGRID) [PMID 31536960]; IRF2BP1 (IntAct/BioGRID) [PMID 26186194, 28514442, 33961781]; JMJD1C (BioGRID) [PMID 33961781]; KRT40 (IntAct/BioGRID) [PMID 25416956]; KRTAP1-1 (IntAct/BioGRID) [PMID 32296183]; KRTAP10-3 (BioGRID) [PMID 25416956]; KRTAP10-8 (IntAct/BioGRID) [PMID 25416956, 32296183]; KRTAP4-12 (IntAct/BioGRID/HPRD) [PMID 16189514]; LACTB (BioGRID) [PMID 33961781]; MGARP (BioGRID) [PMID 31536960]; MIA2 (BioGRID) [PMID 33961781]; MIA3 (BioGRID) [PMID 26186194]; MPND (BioGRID) [PMID 33961781]; NAPA (IntAct) [PMID 28877994]; NAPG (IntAct) [PMID 28877994]; NCOR1 (BioGRID) [PMID 26186194]; NCOR2 (BioGRID) [PMID 33961781]; NLGN3 (IntAct/BioGRID) [PMID 25464930]; NOTCH2NLA (IntAct/BioGRID) [PMID 24722188, 25416956]; NPL (IntAct/BioGRID) [PMID 28514442]; PATL1 (IntAct/BioGRID) [PMID 26186194, 28514442, 33961781].
QPRT interacts with PER1 (IntAct/BioGRID) [PMID 26186194, 28514442, 33961781]; PHGDH (IntAct) [PMID 28877994]; PIK3C2A (IntAct/BioGRID) [PMID 26186194, 28514442, 33961781]; PLEKHA7 (IntAct) [PMID 28877994]; PRRC2C (IntAct/BioGRID) [PMID 26186194, 28514442, 33961781]; PTEN (BioGRID) [PMID 32249768]; PTGES3L-AARSD1 (BioGRID) [PMID 33961781]; RAVER2 (IntAct/BioGRID) [PMID 26186194, 28514442, 33961781]; RCOR1 (BioGRID) [PMID 33961781]; RPN1 (IntAct) [PMID 28877994]; RPRD1B (IntAct) [PMID 28877994]; RPSA (IntAct) [PMID 28877994]; RRBP1 (IntAct) [PMID 28877994]; RSPRY1 (IntAct) [PMID 28877994]; SAFB (IntAct) [PMID 28877994]; SATB1 (IntAct/BioGRID) [PMID 26186194, 28514442, 33961781]; SATB2 (IntAct/BioGRID) [PMID 26186194, 28514442, 33961781]; SCAF4 (IntAct/BioGRID) [PMID 26186194, 28514442, 33961781]; SDC4 (IntAct) [PMID 28877994]; SEC13 (IntAct) [PMID 28877994]; SEC23A (IntAct) [PMID 28877994]; SEC23B (IntAct) [PMID 28877994]; SEC24C (IntAct) [PMID 28877994]; SEH1L (IntAct/BioGRID) [PMID 26186194, 28877994, 33961781]; SEMA7A (IntAct) [PMID 28877994].
QPRT interacts with SEPHS1 (IntAct) [PMID 28877994]; SEPTIN2 (IntAct) [PMID 28877994]; SEPTIN7 (IntAct) [PMID 28877994]; SERPINH1 (IntAct) [PMID 28877994]; SET (IntAct) [PMID 28877994]; SETD1A (IntAct) [PMID 28877994]; SF1 (IntAct) [PMID 28877994]; SF3A1 (IntAct/BioGRID) [PMID 26186194, 28514442, 33961781]; SF3A2 (IntAct/BioGRID) [PMID 26186194, 28514442, 33961781]; SF3A3 (IntAct/BioGRID) [PMID 26186194, 28514442, 33961781]; SFPQ (IntAct) [PMID 28877994]; SGF29 (IntAct) [PMID 28877994]; SGTA (IntAct) [PMID 28877994]; SH3GL1 (IntAct) [PMID 28877994]; SH3KBP1 (IntAct) [PMID 28877994]; SHKBP1 (IntAct) [PMID 28877994]; SIPA1L3 (IntAct) [PMID 28877994]; SKIL (BioGRID) [PMID 33961781]; SLBP (IntAct) [PMID 28877994]; SMARCD1 (BioGRID) [PMID 33961781]; SMARCD2 (IntAct/BioGRID) [PMID 26186194, 28514442]; SMN1 (IntAct) [PMID 28877994]; SMN2 (IntAct) [PMID 28877994]; SMTN (IntAct) [PMID 28877994]; SMURF2 (BioGRID) [PMID 28724915].
QPRT interacts with SNRNP70 (IntAct) [PMID 28877994]; SNW1 (IntAct) [PMID 28877994]; SNX9 (IntAct) [PMID 28877994]; SORBS1 (IntAct) [PMID 28877994]; SORBS2 (IntAct) [PMID 28877994]; SPAG9 (BioGRID) [PMID 33961781]; SPINT1 (IntAct) [PMID 28877994]; SPTAN1 (IntAct) [PMID 28877994]; SPTBN1 (IntAct) [PMID 28877994]; SQSTM1 (IntAct) [PMID 28877994]; SRC (IntAct) [PMID 28877994]; SRCAP (IntAct/BioGRID) [PMID 26186194, 28514442, 33961781]; SRRM2 (IntAct) [PMID 28877994]; SRRT (IntAct) [PMID 28877994]; SSR1 (IntAct) [PMID 28877994]; STOML2 (IntAct) [PMID 28877994]; STON2 (IntAct) [PMID 28877994]; SUFU (IntAct/BioGRID/HPRD) [PMID 16189514]; TBL1XR1 (IntAct/BioGRID) [PMID 26186194, 28514442, 33961781]; TENT5C (BioGRID) [PMID 32963011]; TLE1 (BioGRID) [PMID 26186194]; TLE3 (BioGRID) [PMID 26186194, 33961781]; TLE4 (BioGRID) [PMID 26186194]; TNS4 (BioGRID) [PMID 33961781]; TRAF3IP2 (IntAct/BioGRID) [PMID 26186194, 28514442, 33961781].
QPRT interacts with TRIM24 (IntAct/BioGRID) [PMID 26186194, 28514442, 33961781]; TRIM33 (IntAct/BioGRID) [PMID 26186194, 28514442, 33961781]; U2SURP (BioGRID) [PMID 33961781]; UBA1 (BioGRID) [PMID 31536960]; UBE2M (BioGRID) [PMID 28581483]; VPS72 (IntAct/BioGRID) [PMID 26186194, 28514442, 33961781]; ZMYM4 (BioGRID) [PMID 33961781]; ZMYM6 (IntAct/BioGRID) [PMID 26186194, 28514442, 33961781]; ZRANB1 (BioGRID) [PMID 35944360].